microRNA set: UUCAGUC
Species: Gallus gallus
Database: miEAA, miRBase Seed family mature

microRNAs (1):
- gga-miR-30e-3p
